Disease: Bardet-Biedl syndrome 19
Species: Danio rerio
Database: Alliance of Genome Resources disease annotations
Description: A Bardet-Biedl syndrome that has material basis in homozygous mutation in the IFT27 gene on chromosome 22q12.
Identifier: DOID:0110141
Synonyms: BBS19; IFT27-RELATED CONDITION; IFT27-RELATED DISORDERS
Parent terms: is a Bardet-Biedl syndrome
Evidence codes: IEA electronic annotation

Associated genes (1):
- ift27 (intraflagellar transport 27 homolog (Chlamydomonas)): implicated via orthology, IEA based on IFT27 (Hsa)
